# congenital myasthenic syndrome

Organism: Mus musculus
Source: Alliance of Genome Resources disease annotations
Evidence codes: IEA electronic annotation

A neuromuscular junction disease that is characterized by weakness and easy fatiguability resulting from a genetic defect at the junction where the nerve stimulates muscle activity that result in muscle weakness and may affect nerve cells (presynaptic), muscle cells (postsynaptic) or the space between nerve and muscle cells (synaptic).

Associated genes (13):
- Syt2 (synaptotagmin II): implicated via orthology, IEA based on SYT2 (Hsa), Syt1 (Dme)
- Syt1 (synaptotagmin I): implicated via orthology, IEA based on Syt1 (Dme)
- Chrnb3 (cholinergic receptor, nicotinic, beta polypeptide 3): implicated via orthology, IEA based on unc-63 (Cel)
- Chrna4 (cholinergic receptor, nicotinic, alpha polypeptide 4): implicated via orthology, IEA based on unc-63 (Cel)
- Slc25a1 (solute carrier family 25 (mitochondrial carrier, citrate transporter), member 1): implicated via orthology, IEA based on SLC25A1 (Hsa)
- Chrna1 (cholinergic receptor nicotinic alpha 1 subunit): implicated via orthology, IEA based on chrna1 (Dre), unc-63 (Cel)
- Chrnb2 (cholinergic receptor nicotinic beta 2 subunit): implicated via orthology, IEA based on unc-63 (Cel)
- Chrna5 (cholinergic receptor, nicotinic, alpha polypeptide 5): implicated via orthology, IEA based on unc-63 (Cel)
- Syt5 (synaptotagmin V): implicated via orthology, IEA based on Syt1 (Dme)
- Myo9a (myosin IXa): implicated via orthology, IEA based on MYO9A (Hsa)
- Chrna2 (cholinergic receptor nicotinic alpha 2 subunit): implicated via orthology, IEA based on unc-63 (Cel)
- Chat (choline O-acetyltransferase): implicated via orthology, IEA based on chata (Dre)
- Vamp1 (vesicle-associated membrane protein 1): implicated via orthology, IEA based on VAMP1 (Hsa)

Further genes annotated to more specific terms (21):
Agrn Alg14 Alg2 Cast Chrnb1 Chrnd Chrne Cntn1 Col13a1 Colq Dok7 Dpagt1 Gfpt1 Lrp4 Musk Prepl Rapsn Scn4a Slc18a3 Slc5a7 Snap25

Identifier: DOID:3635
Synonyms: congenital myasthenia; congenital myasthenia gravi; congenital myasthenia gravis; congenital myasthenic syndrome, dominant/recessive; congenital myasthenic syndromes; congenital slow-channel myasthenic syndrome
Parent terms: is a physical disorder; is a neuromuscular junction disease
Child terms with annotated genes: Compton-North congenital myopathy (1); congenital myasthenic syndrome 22 (1); congenital myasthenic syndrome 8 (1); congenital myasthenic syndrome 15 (1); congenital myasthenic syndrome 7 (3); congenital myasthenic syndrome 12 (1); congenital myasthenic syndrome 20 (1); congenital myasthenic syndrome 1A (2); congenital myasthenic syndrome 3C (1); congenital myasthenic syndrome 3B (1); congenital myasthenic syndrome 3A (1); congenital myasthenic syndrome 5 (1); congenital myasthenic syndrome 10 (1); congenital myasthenic syndrome 14 (1); congenital myasthenic syndrome 9 (1); congenital myasthenic syndrome 6 (1); congenital myasthenic syndrome 21 (1); congenital myasthenic syndrome 19 (1); congenital myasthenic syndrome 17 (1); congenital myasthenic syndrome 11 (1); congenital myasthenic syndrome 13 (1); congenital myasthenic syndrome 2C (1); congenital myasthenic syndrome 2A (1); congenital myasthenic syndrome 16 (1); developmental and epileptic encephalopathy 117 (1); Congenital Myasthenic Syndrome, Fast-Channel (3); Congenital Myasthenic Syndrome, with Facial Dysmorphism, associated with Acetylcholine Receptor Deficiency (2); congenital myasthenic syndrome 4 (1)
